Organism: Homo sapiens
Source: Enrichr library Rare Diseases AutoRIF Gene Lists
Set type: genes associated with a disease
Resource: https://amp.pharm.mssm.edu/geneshot/

Genes (68):
ADAM28 AXIN2 BMP1 BMP2 BMP4 BMP6 BMP7 BMPR2 CASP1 CASP3 CCND1 CDH2 CLC COL1A1 CTNNB1 CTRL CXCL12 DKK1 DKK2 DLX5 DMP1 DOK7 EBP EGF FGF1
FGF2 FGF8 G6PD GALE GLI1 GLI3 GREM1 GSK3B HBM HES1 LOXL2 LRP4 LRP5 LRP6 LRP8 MEF2A MEF2C MEOX1 MSC MSX2 MUSK NARS1 NODAL PHEX PTGER2
PTH PTH1R RUNX2 SHH SIRT1 SOST SOSTDC1 SOX10 SOX9 SP1 SP7 SRP9 TCF3 TGFB1 TNF WNT1 WNT3A WNT7B

Gene list: Sclerosteosis
